Organism: Homo sapiens
Source: Enrichr library GO Biological Process 2026
Set type: genes annotated to a Gene Ontology biological process
Resource: http://www.geneontology.org/

Genes (78):
ABITRAM, ARF4, ARF6, ATG3, ATG5, ATP8B1, CAV1, CCR7, CDC42, CDKL1, CDKL5, CYLD, DAAM2, DCDC2, DMTN, DYNC2LI1, DYNLT2B, EPHA2, EVI5, FER, FMR1, FSCN1, FUZ, GAP43, GPM6A,
IFT140, IFT20, IFT88, INTU, MAPK15, MCIDAS, MYO10, ODAD3, ODF2, P2RX4, PODXL, PPP1R16B, RAB11A, RAB11B, RAB11FIP3, RAB17, RAB5A, RABEP2, RABGAP1, RAC1, SDCCAG8, SGSM3, SH3YL1, SYNE1, SYNE2,
TBC1D1, TBC1D10A, TBC1D10B, TBC1D10C, TBC1D13, TBC1D14, TBC1D15, TBC1D16, TBC1D17, TBC1D19, TBC1D2, TBC1D20, TBC1D21, TBC1D22A, TBC1D22B, TBC1D24, TBC1D2B, TBC1D3, TBC1D5, TBC1D8, TBC1D9B, TRPM2, TWF1, TWF2, USP17L2,
USP6NL, WAS, WDPCP

Gene list: Regulation of Plasma Membrane Bounded Cell Projection Assembly (GO:0120032)
